Senile dementia
Homo sapiens, DisGeNET, all sources

UMLS: C0011268
Class: Mental or Behavioral Dysfunction

Score below 0.1, mostly text-mined (21):
- APOE (apolipoprotein E)
- ACHE (acetylcholinesterase (Yt blood group))
- NAT2 (N-acetyltransferase 2)
- AHR (aryl hydrocarbon receptor)
- APP (amyloid beta precursor protein)
- BCHE (butyrylcholinesterase)
- CSF2 (colony stimulating factor 2)
- CSF3 (colony stimulating factor 3)
- ESR1 (estrogen receptor 1)
- IL1A (interleukin 1 alpha)
- IL1B (interleukin 1 beta)
- LAMC2 (laminin subunit gamma 2)
- MSMB (microseminoprotein beta)
- MTHFR (methylenetetrahydrofolate reductase)
- PSPN (persephin)
- PSPH (phosphoserine phosphatase)
- REG1A (regenerating family member 1 alpha)
- SNCA (synuclein alpha)
- STXBP3 (syntaxin binding protein 3)
- RIDA (reactive intermediate imine deaminase A)
- BPIFA2 (BPI fold containing family A member 2)
